# GOBP_POSITIVE_REGULATION_OF_SPHINGOLIPID_BIOSYNTHETIC_PROCESS

Organism: Homo sapiens
Source: MSigDB 2026.2.Hs, GO biological process

positive regulation of sphingolipid biosynthetic process

Members (5):
PLA2G6, ENPP7, PRKCD, SIRT3, SPHK2

Exact source: GO:0090154
